GCGR
Homo sapiens, Harmonizome dataset Pathway Commons Protein-Protein Interactions

glucagon receptor. The protein encoded by this gene is a glucagon receptor that is important in controlling blood glucose levels. Defects in this gene are a cause of non-insulin-dependent diabetes mellitus (NIDDM).[provided by RefSeq, Jan 2010] (NCBI Entrez Gene Database, 2642)

Link: http://www.ncbi.nlm.nih.gov/gene/2642
Set type: interacting protein
Association: protein-protein associations from low-throughput or high-throughput protein-protein interaction data
Measurement: association by data aggregation

Genes (20):
PSMD2, GNG5, GNB2, GNG4, GNB4, GNG8, BMPR2, GNG10, GNG13, GNG11, GNG3, GNB3, GNG2, TP63, TGM2, GCG, GNB1, GNAS, GNG7, GNG12
